# cellular response to nutrient levels (GO:0031669)

Organism: Danio rerio
Source: FishEnrichr library GO Biological Process 2018
Set type: genes annotated to a Gene Ontology biological process

Genes (11):
- ucn3l (urocortin 3, like)
- rraga (Ras-related GTP binding A)
- nupr1b (nuclear protein 1b)
- wrn (WRN RecQ like helicase)
- plekhf1 (pleckstrin homology and FYVE domain containing 1)
- plekhf2 (pleckstrin homology and FYVE domain containing 2)
- rragd (ras-related GTP binding D)
- rragca (Ras-related GTP binding Ca)
- atg14 (autophagy related 14)
- rragcb (Ras-related GTP binding Cb)
- rptor (regulatory associated protein of MTOR, complex 1)
